Compound: PD226344
Species: Homo sapiens
Database: Probes & Drugs

Targets (5):
- CYP1A2 (cytochrome P450 family 1 subfamily A member 2): biochemical pActivity 7.3
- CYP2C19 (cytochrome P450 family 2 subfamily C member 19): biochemical pActivity 4.45
- CYP2C9 (cytochrome P450 family 2 subfamily C member 9): biochemical pActivity 4.4
- GFER (growth factor, augmenter of liver regeneration): biochemical pActivity 4.29
- HPGD (15-hydroxyprostaglandin dehydrogenase): biochemical pActivity 4.55
